GO0021983 pituitary gland development
Homo sapiens, miEAA, miRWalk GO mature

microRNAs (50):
hsa-let-7e-5p hsa-let-7f-5p hsa-miR-1-3p hsa-miR-103a-3p hsa-miR-10a-5p hsa-miR-10b-5p hsa-miR-122-5p hsa-miR-124-3p hsa-miR-125b-5p hsa-miR-126-3p hsa-miR-128-3p hsa-miR-137-3p hsa-miR-138-5p hsa-miR-140-5p hsa-miR-145-5p hsa-miR-148b-3p hsa-miR-155-5p hsa-miR-16-5p hsa-miR-182-5p hsa-miR-192-5p hsa-miR-193b-3p hsa-miR-200b-3p hsa-miR-203a-3p hsa-miR-208a-3p hsa-miR-21-5p
hsa-miR-215-5p hsa-miR-222-3p hsa-miR-23b-3p hsa-miR-25-3p hsa-miR-26b-5p hsa-miR-30c-5p hsa-miR-31-5p hsa-miR-320a-3p hsa-miR-324-5p hsa-miR-326 hsa-miR-335-5p hsa-miR-34a-5p hsa-miR-34b-3p hsa-miR-34b-5p hsa-miR-34c-5p hsa-miR-375-3p hsa-miR-423-5p hsa-miR-429 hsa-miR-455-3p hsa-miR-500a-5p hsa-miR-522-3p hsa-miR-615-3p hsa-miR-7-5p hsa-miR-744-5p hsa-miR-9-5p
